# Memory cell, Lung

Organism: Mus musculus
Source: CellMarker 2.0
Tissue: Lung
Condition: normal

Marker genes (2):
- Il1rl1 (interleukin 1 receptor-like 1): experiment (PMID 34076685)
- Klrg1 (killer cell lectin-like receptor subfamily G, member 1): experiment (PMID 34076685)

Papers: The molecular and epigenetic mechanisms of innate lymphoid cell (ILC) memory and its relevance for asthma. The Journal of experimental medicine 2021 (PMID 34076685)
